# toxic pneumonitis

Organism: Danio rerio
Source: Alliance of Genome Resources disease annotations
Evidence codes: IEA electronic annotation

A pneumonia that is an acute inflammation of the lungs induced by inhalation of metal fumes or toxic gases and vapors. It is a sentinel health event (occupational) associated with exposure to ammonia (refrigeration, fertilizer, and oil refining industries), chlorine (alkali and bleach industries), nitrogen oxides (silo fillers, arc welders, and nitric acid industry), sulfur dioxide (paper, refrigeration, and oil refining industries), cadmium (processors and cadmium smelters), trimellitic anhydride (plastics and organic chemical synthesis), and vanadium pentoxide (boilermakers). The two types of pulmonary agents are central and peripheral. Central pulmonary agents, for example, ammonia, are water soluble irritants that injure the upper airways. Peripheral pulmonary agents, for example, phosgene, NOx, and PFIB, are slightly water soluble irritants that injure the alveolar-capillary membranes. Chlorine has both central and peripheral effects.

Associated genes (10):
- il10 (interleukin 10): implicated via orthology, IEA based on Il10 (Rno)
- sele (selectin E): implicated via orthology, IEA based on Selp (Rno)
- ccl38.6 (chemokine (C-C motif) ligand 38, duplicate 6): implicated via orthology, IEA based on Ccl2 (Rno)
- ccl35.2 (chemokine (C-C motif) ligand 35, duplicate 2): implicated via orthology, IEA based on Ccl2 (Rno), Ccl5 (Rno)
- ccl38.1 (chemokine (C-C motif) ligand 38, duplicate 1): implicated via orthology, IEA based on Ccl2 (Rno)
- selp (selectin P): implicated via orthology, IEA based on Selp (Rno)
- il6 (interleukin 6 (interferon, beta 2)): implicated via orthology, IEA based on Il6 (Rno)
- tnfa (tumor necrosis factor a (TNF superfamily, member 2)): implicated via orthology, IEA based on Tnf (Rno)
- ccl35.1 (chemokine (C-C motif) ligand 35, duplicate 1): implicated via orthology, IEA based on Ccl5 (Rno)
- vcam1b (vascular cell adhesion molecule 1b): implicated via orthology, IEA based on Vcam1 (Rno)

Identifier: DOID:551
Synonyms: acute chemical fume pulmonary edema; acute chemical pulmonary edema
Parent terms: is a pneumonia
